Bipolaris maydis ATCC 48331: curated Gene Ontology annotations
Source: UniProt-GOA
Evidence codes: ISS sequence or structural similarity

ornithine N5-monooxygenase activity (molecular function, GO:0031172)
- SIDA2 (L-ornithine N(5)-monooxygenase): enables, ISS

vacuolar membrane (cellular component, GO:0005774)
- ATG8 (Autophagy-related protein 8): located in, ISS
